# Autosomal recessive chorioretinopathy-microcephaly syndrome ORPHA:2518

Organism: Homo sapiens
Source: Enrichr library Orphanet Augmented 2021
Set type: genes associated with a disease
Resource: http://www.orphadata.org/

Genes (103):
TCERG1 HNRNPH1 LIG1 NAT10 TMPO ESPL1 INCENP POLQ CLSPN ARHGAP11A SMC1A C21orf58 TICRR DNMT1 SFPQ CDC45 FANCA KNTC1 TIMELESS IPO9 HASPIN MCM8 BLM POLA1 RAD54L
CDCA3 TTF2 SUPT16H PDCD11 DBF4B DNA2 UHRF1 ATAD5 ANAPC1 KIF11 TROAP SF3B3 RRP1B TRAIP MCM10 ILF3 TUBGCP4 EXOSC2 MCM3 NUP155 SUGP2 ZGRF1 NSD2 CDT1 NCAPD3
FOXM1 SPAG5 CCNF NUP205 SNRNP200 HAUS5 TONSL KIF18B NCAPG2 CDC7 NCAPD2 CENPF RECQL4 DDX11 CEP72 PLK1 CHAF1A PRKDC MYO19 XPO5 EWSR1 FANCD2 PRC1 PFAS DDX12P
MCM2 RFWD3 MCM4 SMC4 WDR62 CAD SSRP1 ARHGAP11B WDR76 GCN1 PRPF8 ORC1 TOPBP1 FANCI TCOF1 CHAF1B MKI67 TUBGCP6 PARP1 BUB1B MCM7 GTSE1 POLE NUP188 HELLS
CPAP CHTF18 PLK4
